Gene set: PMC9290470-AJMG-185-1266-s001.docx-0-NEK8 NEK8
Species: Homo sapiens
Database: Enrichr library Rummagene kinases
Study: PMC9290470
Set type: gene sets mined from supplementary tables of open-access papers
Resource: https://rummagene.com/

Genes (12):
NPHP1, RPGR, NME8, PDE6D, PKHD1, RSPH3, RSPH1, NPHP4, RPGRIP1L, PKD2, OFD1, NPHP3
